potassium:chloride symporter activity
Escherichia coli K-12, Gene Ontology annotations

Enables the transfer of a solute or solutes from one side of a membrane to the other according to the reaction: K+(out) + Cl-(out) = K+(in) + Cl-(in).

Identifier: GO:0015379
Parent terms: is a potassium ion transmembrane transporter activity; is a chloride:monoatomic cation symporter activity
Aspect: molecular function
Evidence codes: IEA electronic annotation

Genes annotated directly (2):
- trkH (K(+) transporter TrkH): enables, IEA
- trkG (Na(+)-dependent K(+) transporter TrkG): enables, IEA
